Organism: Homo sapiens
Source: Enrichr library Orphanet Augmented 2021
Set type: genes associated with a disease
Resource: http://www.orphadata.org/

Genes (172):
ADCY1, AFDN, AGAP1, ALDH1L1, ALDH7A1, ANK3, ANO1, ARFGEF3, ARHGAP32, ARHGEF12, ATP1B1, ATP2B2, ATP9A, BCAM, BDP1, BSND, CABP2, CACNA1D, CADPS2, CCDC40, CDC14A, CDH23, CDS1, CEACAM16, CFAP43,
CFAP65, CGN, CGNL1, CIB2, CLDN14, CLIC5, CMYA5, COBL, COL11A2, CXADR, CYP4X1, DCDC2, DSP, ELMOD3, ENTREP1, EPB41L1, EPB41L4B, EPS8, EPS8L2, ERBB3, ERBB4, ESPN, ESRRB, FAM149A, FARP1,
FGFR2, FRAS1, GAREM1, GARNL3, GIPC3, GJA1, GJB2, GJB3, GJB6, GPSM2, GRAP, GRXCR1, GRXCR2, HGF, HID1, HYDIN2, ILDR1, KALRN, KARS1, KIAA1217, KIAA1671, LHFPL5, LIFR, LIMCH1, LOXHD1,
LRATD1, LRTOMT, MAGI1, MAL2, MARVELD2, MCF2L, MET, MPZL2, MRTFB, MSRB3, MTUS1, MYH14, MYO15A, MYO3A, MYO5B, MYO5C, MYO6, MYO7A, MYORG, NARS2, NCKAP1, NEBL, NEDD4L, NFIB, NOS1AP,
NPNT, OTOA, OTOF, OTOG, OTOGL, OTUD7B, PARD3B, PATJ, PBX1, PCDH1, PCDH15, PCLO, PDZD2, PJVK, PLEKHA5, PLEKHA6, PLEKHA7, PLEKHH1, PNPT1, PPIP5K2, PPL, PPP1R9A, PRKAA2, PTPN21, PTPN3,
PTPRF, PTPRQ, PTPRT, RAPGEF5, RDX, RIPOR2, ROR1, S1PR2, SERPINB6, SHANK2, SHROOM3, SLC25A27, SLC26A4, SLC26A5, SLC44A3, SLC7A2, SLITRK6, SORBS1, SORBS2, SRCIN1, STOX2, STRC, SYNE4, SYT7, TACC2,
TBC1D24, TECTA, THRB, TJP1, TMC1, TMEM132E, TMIE, TMPRSS3, TPRN, TRIM2, TRIOBP, TSPEAR, UNC13B, USH1C, USH2A, USP54, WBP2, WHRN, WNK2, WWC1, ZBTB7C, ZNF704

Gene list: Autosomal recessive non-syndromic sensorineural deafness type DFNB ORPHA:90636
